# absent inferior vena cava

Organism: Mus musculus
Source: Mouse Genome Informatics, Mammalian Phenotype annotations of single-gene genotypes

absence of the entire length of the principal vein draining blood from the lower portion of the body

Genes whose perturbation gives this phenotype (1):
- H13 (histocompatibility 13): H13<tm1b(KOMP)Wtsi>/H13<tm1b(KOMP)Wtsi>

Identifier: MP:0020493
Synonyms: absent IVC
Parent terms: is a abnormal inferior vena cava morphology
